microRNA set: Ddx52
Species: Mus musculus
Database: miEAA, NPInter mature

microRNAs (7):
mmu-miR-541-5p, mmu-miR-484, mmu-miR-3471, mmu-miR-218-2-3p, mmu-miR-15a-3p, mmu-miR-672-5p, mmu-miR-880-3p
